Organism: Mus musculus
Source: Gene Ontology annotations
Aspect: biological process
Evidence codes: IMP mutant phenotype

Genes annotated directly (1):
- Plaat3 (phospholipase A and acyltransferase 3): involved in, IMP PMID:19136964

Further genes annotated to more specific terms (23):
- Ccdc18 (coiled-coil domain containing 18)
- Ghrl (ghrelin)
- Inhbe (inhibin beta-E)
- Klf7 (Kruppel-like transcription factor 7 (ubiquitous))
- Lmna (lamin A)
- Lpl (lipoprotein lipase)
- Mir103-1 (microRNA 103-1)
- Mir103-2 (microRNA 103-2)
- Mir143 (microRNA 143)
- Ncoa1 (nuclear receptor coactivator 1)
- Ncoa2 (nuclear receptor coactivator 2)
- Nr1h4 (nuclear receptor subfamily 1, group H, member 4)
- Nsrp1 (nuclear speckle regulatory protein 1)
- Parp1 (poly (ADP-ribose) polymerase family, member 1)
- Pou4f2 (POU domain, class 4, transcription factor 2)
- Pparg (peroxisome proliferator activated receptor gamma)
- Prkaa1 (protein kinase, AMP-activated, alpha 1 catalytic subunit)
- Sack1a (scaffolding CK1 anchoring protein A)
- Sh3pxd2b (SH3 and PX domains 2B)
- Sirt1 (sirtuin 1)
- Sorl1 (sortilin-related receptor, LDLR class A repeats-containing)
- Spi1 (Spi-1 proto-oncogene)
- Trpm4 (transient receptor potential cation channel, subfamily M, member 4)

GO term: regulation of adipose tissue development
Any process that modulates the frequency, rate or extent of adipose tissue development.
Identifier: GO:1904177
Parent terms: is a regulation of developmental process
Regulates: regulates adipose tissue development
Child terms with annotated genes: negative regulation of adipose tissue development (6); positive regulation of adipose tissue development (17)
